# congenital disorder of glycosylation type IIw

Organism: Homo sapiens
Source: Alliance of Genome Resources disease annotations
Evidence codes: IAGP association of genotype and phenotype

A congenital disorder of glycosylation type II that is characterized by liver dysfunction, coagulation deficiencies, and profound abnormalities in N-glycosylation of serum specific proteins and that has material basis in heterozygous mutation in the G6PT1 gene (SLC37A4), which encodes glucose-6-phosphate translocase, on chromosome 11q23.

Associated genes (1):
- SLC37A4 (solute carrier family 37 member 4): implicated, IAGP

Identifier: DOID:0051051
Synonyms: CDG2W
Parent terms: is a congenital disorder of glycosylation type II; is a autosomal dominant disease
